Notch receptor processing
Rattus norvegicus, Gene Ontology annotations

The series of successive proteolytic cleavages of the Notch protein, which result in an active form of the receptor.

Identifier: GO:0007220
Synonyms: N receptor processing
Parent terms: is a protein metabolic process
Child terms with annotated genes: Notch receptor processing, ligand-dependent (1); Notch receptor processing, ligand-independent (1)
Aspect: biological process
Evidence codes: IBA biological aspect of ancestor; IEA electronic annotation; ISO sequence orthology; ISS sequence or structural similarity

Genes annotated directly (9):
- Adam17 (ADAM metallopeptidase domain 17): involved in, ISS; ISO
- Aph1a (aph-1A gamma-secretase subunit): acts upstream of or within, ISO | involved in, ISO
- Aph1b (aph-1 homolog B, gamma secretase subunit): involved in, ISO
- Ca14 (carbonic anhydrase 14): involved in, IBA
- Dner (delta/notch-like EGF repeat containing): acts upstream of or within, ISO
- Galnt11 (polypeptide N-acetylgalactosaminyltransferase 11): involved in, ISS
- Ncstn (nicastrin): involved in, IBA; IEA; ISO
- Psen1 (presenilin 1): acts upstream of or within, ISO | involved in, IEA; ISO
- Psenen (presenilin enhancer gamma secretase subunit): acts upstream of or within, ISO | involved in, IBA

Further genes annotated to more specific terms (2):
- Psen2 (presenilin 2)
- Tm2d3 (TM2 domain containing 3)
